Organism: Homo sapiens
Source: Gene Ontology annotations
Aspect: biological process
Evidence codes: IDA direct assay; IEA electronic annotation; ISS sequence or structural similarity

Genes annotated directly (3):
- DNAJC19 (DnaJ heat shock protein family (Hsp40) member C19): involved in, ISS; IEA
- GRPEL2 (GrpE like 2, mitochondrial): involved in, IDA PMID:37463214
- PHB2 (prohibitin 2): involved in, ISS; IEA

Further genes annotated to more specific terms (2):
- SPATA18 (spermatogenesis associated 18)
- TAFAZZIN (tafazzin, phospholipid-lysophospholipid transacylase)

GO term: regulation of cardiolipin metabolic process
Any process that modulates the frequency, rate or extent of cardiolipin metabolic process.
Identifier: GO:1900208
Synonyms: regulation of cardiolipin metabolism
Parent terms: is a regulation of phospholipid metabolic process
Regulates: regulates cardiolipin metabolic process
Child terms with annotated genes: positive regulation of cardiolipin metabolic process (2)
